# Golgi-associated vesicle

Organism: Saccharomyces cerevisiae S288C
Source: Gene Ontology annotations
Aspect: cellular component
Evidence codes: IDA direct assay; IMP mutant phenotype; NAS non-traceable author statement

Any vesicle associated with the Golgi complex and involved in mediating transport within the Golgi or between the Golgi and other parts of the cell.

Genes annotated directly (8):
- EMP24 (Emp24p): located in, NAS PMID:18283113
- ERP1 (Erp1p): located in, NAS PMID:18283113
- ERP2 (Erp2p): located in, NAS PMID:18283113
- ERV25 (Erv25p): located in, NAS PMID:18283113
- GYL1 (Gyl1p): located in, IDA PMID:15331637
- GYP5 (GTPase-activating protein GYP5): located in, IDA PMID:15331637
- SEC7 (Arf family guanine nucleotide exchange factor SEC7): located in, IDA PMID:1729652
- VPS13 (membrane morphogenesis protein VPS13): located in, IMP PMID:34830155

Complexes and other annotated entities (2):
- Exocyst complex: is active in, IDA PMID:38198574
- EMP24 complex: located in, NAS PMID:18283113

Further genes annotated to more specific terms (36):
BCH2, RET2, SEC28, SEC21, RER1, APM2, CLC1, GLO3, APM1, BUD7, MST28, CHS5, COP1, YMD8, SEC22, EXP1, SEC20, SEC26, DNF3, RET3, USE1, BCH1, CHC1, APS1, UFE1,
APL1, PSG1, SEC27, MTC1, CHS6, APL2, MST27, APL4, YOL107W, CCC2, BSC6

Identifier: GO:0005798
Parent terms: is a cytoplasmic vesicle
Child terms with annotated genes: COPI-coated vesicle (22); trans-Golgi network transport vesicle (15); Golgi-associated vesicle membrane (27)
